# histone H2A acetyltransferase activity

Organism: Candida albicans SC5314
Source: Gene Ontology annotations
Aspect: molecular function
Evidence codes: IBA biological aspect of ancestor

Catalysis of the reaction: acetyl-CoA + histone H2A L-lysine = CoA + histone H2A N6-acetyl-L-lysine.

Genes annotated directly (1):
- NAT4 (Nat4p): enables, IBA

Identifier: GO:0043998
Synonyms: H2A histone acetylase activity; H2A histone acetyltransferase activity; H2A histone lysine N-acetyltransferase activity
Parent terms: is a histone acetyltransferase activity
